Relations of Homo sapiens RBM12 in MSigDB transcription factor motif sets, through Pathway Commons

RBM12 has its expression controlled by ITGAL; NRF1; RREB1; SMAD1; SP1; SPZ1; YY1; ZIC1; ZIC2; ZIC3.